GO term: rRNA (pseudouridine) methyltransferase activity
Species: Caenorhabditis elegans
Database: Gene Ontology annotations
Description: Catalysis of the transfer of a methyl group from S-adenosyl-L-methionine to a pseudouridine residue in an rRNA molecule.
Identifier: GO:0070037
Parent terms: is a rRNA methyltransferase activity
Aspect: molecular function
Evidence codes: IBA biological aspect of ancestor; IEA electronic annotation; ISS sequence or structural similarity

Genes annotated directly (1):
- emg-1 (Ribosomal RNA small subunit methyltransferase nep-1): enables, IEA; ISS; IBA
